# RNA methyltransferase activity

Organism: Sus scrofa
Source: Gene Ontology annotations
Aspect: molecular function
Evidence codes: IBA biological aspect of ancestor; IEA electronic annotation

Catalysis of the transfer of a methyl group from a donor to a nucleoside residue in an RNA molecule.

Genes annotated directly (3):
- BCDIN3D (BCDIN3 domain containing RNA methyltransferase): enables, IBA; IEA
- HENMT1 (HEN methyltransferase 1): enables, IEA; IBA
- METTL4 (methyltransferase 4, N6-adenosine): enables, IBA; IEA

Genes annotated directly: enables, IEA (18):
- NSUN3 (NOP2/Sun RNA methyltransferase 3)
- METTL2A (methyltransferase 2A, tRNA N3-cytidine)
- METTL3 (methyltransferase 3, N6-adenosine-methyltransferase complex catalytic subunit)
- THUMPD3 (THUMP domain containing 3)
- NSUN5 (NOP2/Sun RNA methyltransferase 5)
- TARBP1 (TAR (HIV-1) RNA binding protein 1)
- METTL8 (methyltransferase 8, tRNA N3-cytidine)
- MEPCE (methylphosphate capping enzyme)
- NSUN6 (NOP2/Sun RNA methyltransferase 6)
- NSUN4 (NOP2/Sun RNA methyltransferase 4)
- TRMT2B (tRNA methyltransferase 2 homolog B)
- NSUN2 (NOP2/Sun RNA methyltransferase 2)
- TRMT2A (tRNA methyltransferase 2 homolog A)
- CMTR1 (cap methyltransferase 1)
- CMTR2 (cap methyltransferase 2)
- NOP2 (NOP2 nucleolar protein)
- MRM3 (mitochondrial rRNA methyltransferase 3)
- MRM1 (mitochondrial rRNA methyltransferase 1)

Further genes annotated to more specific terms (40):
- METTL25B (methyltransferase like 25B)
- TRMT10A (tRNA methyltransferase 10A)
- TGS1 (trimethylguanosine synthase 1)
- HPD (4-hydroxyphenylpyruvate dioxygenase)
- METTL14 (methyltransferase 14, N6-adenosine-methyltransferase non-catalytic subunit)
- THUMPD2 (THUMP domain containing 2)
- EMG1 (EMG1 N1-specific pseudouridine methyltransferase)
- TRMT1 (tRNA methyltransferase 1)
- METTL1 (methyltransferase 1, tRNA methylguanosine)
- TRMT44 (tRNA methyltransferase 44 homolog)
- FTSJ3 (FtsJ RNA 2'-O-methyltransferase 3)
- METTL6 (methyltransferase 6, tRNA N3-cytidine)
- RNMT (RNA guanine-7 methyltransferase)
- RRP8 (ribosomal RNA processing 8)
- FBLL1 (fibrillarin like rRNA 2'-O-methyltransferase 1)
- TRDMT1 (tRNA aspartic acid methyltransferase 1)
- FBL (fibrillarin)
- ALKBH8 (alkB homolog 8, tRNA methyltransferase)
- A0A5G2QJQ4
- FDXACB1 (ferredoxin-fold anticodon binding domain containing 1)
- TFB2M (transcription factor B2, mitochondrial)
- ZCCHC4 (zinc finger CCHC-type containing 4)
- TRMT9B (tRNA methyltransferase 9B (putative))
- TRMT61A (tRNA methyltransferase 61A)
- TFB1M (transcription factor B1, mitochondrial)
- DIMT1 (DIM1 rRNA methyltransferase and ribosome maturation factor)
- PCIF1 (phosphorylated CTD interacting factor 1)
- METTL16 (methyltransferase 16, RNA N6-adenosine)
- MRM2 (mitochondrial rRNA methyltransferase 2)
- TRMT61B (tRNA methyltransferase 61B)
- TRMT1L (tRNA methyltransferase 1 like)
- TYW3 (tRNA-yW synthesizing protein 3 homolog)
- TRMT10B (tRNA methyltransferase 10B)
- METTL15 (methyltransferase like 15)
- TRMT5 (tRNA methyltransferase 5)
- TRMT10C (tRNA methyltransferase 10C, mitochondrial RNase P subunit)
- BUD23 (BUD23 rRNA methyltransferase and ribosome maturation factor)
- FTSJ1 (FtsJ RNA 2'-O-methyltransferase 1)
- TRMT11 (tRNA methyltransferase 11 homolog)
- TRMT13 (tRNA methyltransferase 13 homolog)

Identifier: GO:0008173
Parent terms: is a methyltransferase activity; is a catalytic activity, acting on RNA
Child terms with annotated genes: methyltransferase cap1 activity (2); mRNA methyltransferase activity (12); tRNA methyltransferase activity (29); rRNA methyltransferase activity (23); RNA 2'-O-methyltransferase activity (6); RNA cap trimethylguanosine synthase activity (1); snRNA methyltransferase activity (2); methyltransferase cap2 activity (1)
